Organism: Homo sapiens
Source: Human Reference Atlas ASCT+B tables
Organ: allen brain
References: Siletti, Kimberly et al. 2022. "Transcriptomic diversity of cell types across the adult human brain." bioRxiv. https://doi.org/10.1101/2022.10.12.511898; https://doi.org/10.1101/2022.10.12.511898

Gene markers (3):
- CASQ2 (calsequestrin 2)
- EDNRB (endothelin receptor type B)
- NTS (neurotensin)

Cell type: Thex_449, allen brain
Located in: thalamus
